# Electrocardiography

Organism: Homo sapiens
Source: Enrichr library PhenGenI Association 2021
Set type: genes mapped to variants associated with a trait
Resource: https://www.ncbi.nlm.nih.gov/gap/phegeni

Genes (908):
ADAM7, TOMM22P6, ADAM22, SUCLG2, MRPS18BP2, RPS25P4, KCNB1, NEFM, SMARCA2, SH2D1B, RPL7P6, THBS1, EXTL2P1, ZMIZ1-AS1, KCNK9, SLC35F1, IRX2-DT, SYT9, TCERG1, GAPDHP68, THAP12P3, GAREM1, LARP7P4, DYNC1I1, CDH4,
LINC00290, CWC27, TET2, RPL7P20, BCL6, RAMP3, CPM, MACROH2A2, RPL21P16, ABCB5, IL5RA, NPAS3, PABPC1P2, MIR4275, LMCD1-AS1, BMP10, FADD, TCEA3, SUMO2P5, RPL31P5, RPL7P45, MAIP1, MECOM, HULC, C12orf75,
FARS2, RNA5SP231, UQCC1, MRPS21P2, PPP2R5E, RPL21P102, MAF, MTND5P4, LINC01019, LHX5, BMPR1B, MIR592, SLC30A3, ATP6V1G1P7, PDE3A, ME3, CYCSP29, F3, LSP1P3, MAPT, POU4F3, RPS3AP40, IGBP1P5, NKD2, ANP32BP3,
LINC00703, CYP4X1, RPL12P40, BCL10, CALM1P2, FHIT, CAMTA1, LOC102724541, AHCYP5, USP50, ARRDC5, CCDC59, MIR3130-2, KNOP1P1, SHISA9, SLC9A9, SLC14A2, ONECUT2, PCOLCE2, MAST4, DCLK1, ICE1, GIMAP1, TAS2R1, OR10V7P,
CSMD1, KCNJ2, UBA52P7, ANO3, CIR1P1, TSN, DOCK11P1, GALR1, LINC02903, KRT18P24, CRIM1, RDH14, SLC24A3, LINC00693, DCP1A, ASB3, MMD, PTPRG, RPL24P9, LPIN3, NME7, MIR548AV, TMEM182, TMEM114, TRAM1L1,
TAFA4, RBM20, B3GAT3P1, PTPRD, TUSC1, POLR1F, MIR3925, KLHL38, RPL18AP7, SLC19A2, SLC15A1, FRMD4A, SCN1A, CLNK, ACTG1P13, KATNBL1P2, SEPHS1P6, JAZF1, COL4A2, CICP5, NCOA2, DLG2, DGKB, LOC101928964, EMP2,
HSP90AA2P, TNFSF11, KLF12, VLDLR-AS1, TTC4P1, TRV-TAC3-1, NAMPT, PRKCE, TG, MRPS36P2, MAN1A2, MACIR, IZUMO3, ETS1, AVPR1A, BMP5, CADPS, LOC145474, FBN2, KCNMB3, CACYBPP2, NMNAT3, LINC00470, LDB2, SRL,
RANP7, OFCC1, GTF3A, CALM2P1, RNU7-2P, RPSAP1, SPATA8, MDN1, ADH6, LINC00701, TOP2B, MTND1P36, LOC100507291, DOCK4-AS1, LINC01111, TKT, PLIN3, TRIB1, BET1, NEUROD6, ATP2A2, YPEL2, FAM133CP, PPP2R2B-IT1, SRIP1,
THBD, SLC1A2, MIR4431, RPL10AP11, CDC23, TRIM74, MIR4422, ENSAP2, FAT1, ILRUN, SCN5A, RGS18, GLS, DAB1, PITX2, MPPED2, RPS14P9, RAC1P8, MPP7, PTGES3L-AARSD1, THEMIS, NAP1L4, RPL31P17, LOC100507053, PPIL2,
RYR2, VENTXP7, MIR4778, CASD1, FTH1P5, MGST1, RNA5SP144, NLGN4X, RPS3AP24, COQ2, WIPF1, LYZL2, CLCN6, CHL1, CNR1, NUCKS1, KCND3, TRIM63, MARK2P12, NKAIN2, TRPC1, MSI2, C16orf78, MTND4P3, CORO2B,
LINC02915, DPT, RPL26P32, CPO, UBR4, SEMA5B, LOC102723967, GRHL1, SUPT3H, ADGRD1, MTND3P1, NACAP9, ZPR1, NRBF2P5, VPS25P1, ARHGAP24, SPATS2L, ITPK1, SOD3, HNF4G, MYL12A, RPL21P43, OR7H2P, UBA52P6, GABPAP1,
HERPUD1, HMCN1, BCL3, DDX59, RPL23AP81, CCDC141, CES5A, USP25, MAP3K7, EIF2S2P7, NFKB1, CAND2, KCNQ1, SREK1, LINC00917, LUZP2, TERF1P3, MIR6503, ALDH1L1-AS2, PLAC8, DPY19L2, CEP85L, RPL13AP7, TRI-AAT12-1, ABCD1P4,
CBLN2, SS18, NHLH2, SMIM8, LOC101927697, LRRC2, RASGRF1, SYN3, MANCR, PFDN4, GPD2, FNDC1, GRM8, RPS12P10, OR10T2, TM4SF4, PANDAR, TRPM5, MRPS36P1, JUP, DYSF, MAPRE1P2, DPP6, MIR4642, COL26A1,
NSUN5P2, ABCA3, SNN, TOX, CAND1.11, RAP1GAP2, CERT1, MIR2113, HMGN1P19, FBXO15, VN1R57P, ADAMTSL1, HEY2, RPS6P4, PMFBP1, ZNF804A, KRTAP11-1, BDP1P, MEIS1, FILIP1L, ENC1, LINC01254, ACSL3, RANBP3L, LINC00243,
ZBTB40, LOC90768, RPL9P23, CYP4F2, CNOT1, LRIG1, HNRNPKP2, CCDC192, VPS37A, PGAM5P1, PRDM16, FTO, MBP, LINC00844, LINC01081, PLS1, IGF1, MIR3974, VWC2L, NR4A3, SLC8A1, MIR4693, GPR158, CTNNA3, RPL36AP40,
RNA5SP431, STRN, GTSCR1, IL17D, COL1A2, TMPRSS15, NDC80, ATF7IP2, RNU7-51P, PLXNC1, NATP, RPS15AP14, KCNH2, VN1R18P, RPL29P4, ITGA9, MAX, RASGRF2, EXOG, FBXL22, CEP95, MCM9, LOC102724420, ANKS1B, FTH1P3,
RPL30P9, OLFML2B, LIG3, NUDCD1, LOC101927253, KRT18P18, RCHY1, NSRP1, NYAP1, FABP5P6, EMX2OS, P4HA2-AS1, RPL37P10, DNM3, CASC17, ELP6, MTND5P15, LINC00941, MIR99AHG, TLE4, RPL31P31, LAPTM4B, PDZRN3, ZNF800, CAMSAP2,
TGFBR3, MTND2P8, ADAMTS6, HSPE1P10, TMEM232, PMCH, RPL21P46, VRK2, CSF2, SCN10A, NRG1, PRMT8, OBI1, C1orf141, MIR297, PPFIA1, CAPZA3, SPMIP10, RPL9P19, OSBPL6, TMEM120B, GIMAP1-GIMAP5, OR7L1P, AHCYP4, ARHGEF28,
NPAP1P6, FADS1, CLDN14, CLSTN2, STAT1, SNORA74B, CBX3P1, APOC1, HDDC2, GOT2P1, MIR548AE1, CACNB2, UBE2L5, MFSD2A, ADCY8, HMGB1P18, SUPT20HL1, RNA5SP87, HNRNPA1P57, DNAAF10, GAPLINC, TSPAN11, PPP2R2A, AHCYP3, RUNDC3B,
FGFBP2, GINS3, DOCK4, GFRA3, SV2C, LINC01234, SFRP2, ZNF638, ABCA12, CICP17, HERPUD2, CTXN3, SMIM23, SERPINB5, LINC00395, GMPR, LRRC63, KIRREL3-AS3, DMRTA1, NELL1, LINC01340, NDRG4, SP3, MRPS35P1, LOC100129781,
SLC25A5P9, GSS, LTV1P1, SNORD123, LOC101927078, TJAP1, SNTB1, CPA6, LINC01478, SLIT2, PFKP, TIMM17BP1, DNAJA1P5, DUBR, CAMK4, ICOSLG, TCL6, CACNA2D4, ATP1B1, SLC25A27, P3H4, CDC42EP3, BBS9, NOS1AP, KIAA1549,
SLC27A6, HNRNPA3P12, AZIN1, DNPH1, LINC01082, ZFHX3, EEF1A1P37, STIM2, BSX, CNTNAP2, MTUS2, COP1P1, MET, MYH3, PTMAP8, SUGP1, RPL21P41, LIPC, ASIC2, RPL32P28, DMAC1, PABPC1P9, SERF1AP1, OR9Q2, FGF14,
PLCG1, LOC102606465, LINC00426, RPSAP32, EIF4BP8, PURPL, RNA5SP450, KALRN, RASL11A, DOK5, RNA5SP188, CDH19, RPL21P69, MYO3A, CNTN6, EMILIN2, ADGRL3, ALDH1L1, NFIC, AKR1B1P6, SUPT20HL2, GCKR, COL11A1, MIR6774, DAOA-AS1,
NACAP2, MCF2, GNG5P5, RNF207, RPS15AP20, CHST1, ATP2B1, LINC00624, ELK1P1, CAMK1D, PRECSIT, IFFO2, TTN, MIR548AG2, KRT18P50, LOC646626, MTND5P30, KRT18P63, SLC4A4, SAMD3, ELMO1, APOB, MICU2, PRR16, DBF4,
AUH, KRTAP19-8, SALL4P5, LINC01209, THSD7A, CMSS1, TFEC, NAP1L4P3, PRDM6, RPL23AP44, RNA5SP208, FBXO33, KCNG1, CDH13, GJB7, VCAN, SLC39A8, RBP1, ADCYAP1R1, LOC101929667, SNORD3P3, KCNE1, HNRNPLP1, SPAG16, LOC102724125,
TINAG, FBXO28, PCDH7, RNA5SP489, MIR548X, INHBA, RPS26P29, RPS26P51, RAC1P6, OR7E1P, NAMA, RPS27AP7, EIF4EBP2P3, RNA5SP125, SIPA1L1, RPL6P5, LINC00992, LITAF, DOCK9, CETP, SAR1AP3, RPS27P3, MIR4731, ATP5MGP3, RPS3AP21,
RNA5SP349, IGSF11, HNRNPA1P47, TEKT3, NCAM1, PKHD1, MIR4418, LINC00092, GRM7, LINC01266, TRPM7, CPLANE1, NPAP1P4, ZNF184, RPS12P24, MGC34796, RNA5SP267, ARHGAP10, MGAT4C, HAND1, RPSAP35, RPL31P13, ROS1, CASQ2, FOXO3,
CYRIA, LOC101927055, RPL34P23, KPNA4, ANKRD9, DDX10, COL8A1, MBL2, LINC00276, MIR137HG, C1orf185, LOC101927494, PDLIM5, NREP-AS1, NR4A2, FERD3L, QPCT, ARHGAP25, LINGO2, GBF1, COL13A1, STK32B, RPL36AP6, CTNND2, HNRNPA1P46,
ARHGEF3, MIR4675, SATB2-AS1, CYCSP14, RPL5P7, CPSF6, EBF2, NEBL, ATOH1, EIF4ENIF1, CHCHD2P9, ST6GALNAC2P1, RPL13AP24, MRPL51P1, TLNRD1, ZNF521, PROM1, FHOD3, FZD8, MCHR2, KIF13B, MRAS, FSCB, SUMF2, HMGN2P37,
LINC01482, POM121L12, MAML3, MX1, TBX5, CREBRF, TMEM100, MANEA, USP3-AS1, SNX9, OTOGL, COQ10BP2, STK32A, TMPRSS2, CD1E, LANCL2, TDRD15, PARM1, CPNE4, FADS2, SETBP1, KRT18P33, C1QTNF7, HNRNPA1P32, GJD4,
MIR4465, MICAL2, TCF7L2, WNT11, POC5, MITF, LINC00547, MSRB3, QKI, PHACTR1, PLA2G4F, NRBP1, CASC20, LOC101928596, LRCH1, MIAT, KLF4, SGMS1, CD5L, CREBBP, EFR3A, NUDT12, LDLRAD1, LOC101928694, ARNT2,
LRRC4C, RPL29P7, LOC101927066, TRC-ACA1-1, IFI6, LRFN5, AOC1, LINC00595, MAGI2, RPL21P59, ZNF423, GRIA1, HMGB3P15, NRG1-IT1, SEC63P2, MYCN, LPL, POLK, FAM170A, LOC157273, APOO, EIF3IP1, MCFD2P1, LINC00861, TBX20,
CNTNAP5, BAZ1B, MS4A4A, HSPB8, GNAL, ADH5P2, CCDC54, ZBED5-AS1, HMGB3P3, RPL5P24, HIVEP1, MIR4464, HNRNPKP3, KCNAB2, PTPRQ, ARHGEF10, CYP4A11, CACNA2D1, TMEM44, CAV1, NUFIP1P1, TRHR, MIR4283-2, CCND2, FAM216B,
FECH, PNO1, SSXP10, VTI1A, KBTBD8, BABAM2, MIR924HG, YWHAQP1, DYNC1I2P1, PRKCA, HMGCR, CDC50CP, SIK3, FOXP1, SNORD12, CFL1P7, XYLB, RPL26P14, C6orf118, MAGI1, PROX1-AS1, SPRY4, NREP, STK11, WIPF2,
YES1, LINC00540, OTUD7A, HEATR5B, THEMIS3P, HLF, CNTLN, KCNS3, CARS1, TEAD4, HDAC9, TBX3, SLC8A1-AS1, ZCCHC8, SUGCT, OR13K1P, TLE1, CELSR2, RPL36P1, EIF4BP3, GOSR2, GALNT13, UBE2E2, GPA33, LPIN2,
INO80D, CACNA1G, HMGN1P22, LINC00923, IMMP2L, SOX5, NRXN3, PARP15, MIR548AG1, PGBD4P4, PPHLN1, COL22A1, ISCA2P1, CLDN15, NFIA, LINC00358, RPL35AP19, EPB41L2, CPEB4, EGFEM1P, LRMDA, RPLP0P7, RNA5SP181, EEF1AKMT1, MIR5011,
UBBP1, FGR, MIR4272, FGF18, RPSAP48, AKT3, METTL4, RPS27P22
